# Viral_Tsunedomi06_23genes

Organism: Homo sapiens
Source: GeneSigDB
Tissue: Viral
Study organism: Human
Platform: affy_HG-U95A
Source paper: PMID 17088983, Table2b1

Table 2b. Top-35 discriminatory genes in HCC with and without PVI; 23 genes down-regulated in HCCs with PVI in comparison with HCCs without PVI

Genes (20):
AQP3, CFHR1, CFHR2, CYP3A5, GADD45B, GRK6, ID2, LAMP2, MASP2, N4BP2L1, NHERF2, PIK3R1, PTPRD, RND1, SEMA6C, SGK1, TAPBP, TIAL1, VWA8, ZFAND5
